Organism: Aspergillus nidulans FGSC A4
Source: Gene Ontology annotations
Aspect: cellular component
Evidence codes: IEA electronic annotation

Genes annotated directly: is active in, IEA (4):
- mipA
- ANIA_05873 (protein gcpB)
- ANIA_04867 (protein gcpC)
- ANIA_06288 (protein mobA)

GO term: old mitotic spindle pole body
The spindle pole body that exists in a cell prior to spindle pole body duplication. An old spindle pole body segregates to the daughter cell upon mitosis, and lacks active proteins involved in signaling exit from mitosis.
Identifier: GO:0071957
Synonyms: old SPB
Parent terms: is a mitotic spindle pole body
